# FOXE1 (forkhead box E1)

Organism: Homo sapiens
Source: TFLink, small- and large-scale evidence

Targets (624):
RPS15A, SNRNP70, EZH2, ENC1, RPL26, MCM4, ZSWIM7, TBL1X, NOL8, TPM3, CCNC, BOLA1, YIPF2, DET1, CLN5, GNRH1, KDELR1, CDC27, VPS37B, LAMP1, RPL12, FBXO32, ERI1, PYGO2, GREB1L,
HNRNPA1, ZC3H4, CHCHD5, ENPP3, YWHAE, CCND1, ESYT1, CTSA, SLX4IP, ELP2, H2AC25, GEMIN6, HSPA1A, MGST3, RSRC2, ENO1, ZNF585A, PHLDA1, HOXA1, NFIB, HS3ST3A1, NEUROG1, KIF9, SENP6, NR6A1,
BARHL1, MPND, MANBAL, HEXA, PRPH, HSPE1-MOB4, TLE6, INO80C, CCDC124, ZNF608, ARID1A, GRK4, SNX8, HES1, LDHA, ATOH1, NOLC1, ARHGAP32, UFSP2, NKX2-5, FGF19, HBB, NUP62, ACSL3, TRIM67,
NKIRAS1, CDC25C, RPS24, TMEM243, PRPF6, ILRUN, HEMK1, CFAP418, IPO13, TBC1D10B, NOP53, CRYZ, RPL4, ZBTB40, ELMO1, ZNF76, RPS15, MRPL1, RFX1, SAMD10, BRAF, ATF5, RPL13, ZNF629, UBB,
NGLY1, H2BC5, SGK3, NEK2, RPL7L1, MRPS15, CDK5, DPP9, ZC3H10, NSG2, ULK4, RAB7A, GAPDH, NPTN, RPL18, DYNLL1, H2AZ1, RPL3, TRMT13, RRM2, S100A10, PKM, RNF168, MAN2C1, ALOXE3,
MRPS24, PAX6, EIF5, TXNIP, PLEKHG2, HEXIM1, OXSM, IFRD1, VEZT, CXXC1, TPO, ZC3H15, TPGS1, HDGF, GNPTG, HNRNPAB, SAMD11, PPP1R9A, RPL22L1, AP2S1, RUNX1, HINT3, RPL17-C18orf32, ASCC1, POLDIP3,
HNRNPUL2-BSCL2, FBXO31, DALRD3, STX18, BABAM1, ZNF146, USP37, COX7A2, KLHL18, GPATCH4, RRP8, MRPS23, STAT3, TEF, ATXN1L, MAZ, HSP90AB1, ZNF615, MGME1, GADD45B, RPL31, HECTD1, DYNC1I2, TBC1D5, LIN9,
G3BP2, ALG8, IST1, TTC4, SRRM1, CALM2, EXOC4, REPIN1, COX7C, RPS8, ARMH4, PRUNE2, LYSMD1, CCDC59, POLG, MRPS18B, ZNF350, HLA-DMA, HES4, MAGI1, HOXB5, NDUFS3, FOXJ3, DDX23, RPL6,
SMAD6, HSPE1, TIMM29, CRADD, LIN28B, TSG101, TYW3, FOXO3, H3-3A, RANBP3, WASHC5, FAM135A, SLC39A6, MAP2K7, NDUFA7, UBE2D3, MAPK4, EVI5, HOXD11, DDX42, SRSF2, AKIRIN2, RNF138, TTLL7, ZBTB4,
ADAT2, NACA, H2AC20, TRDMT1, LZIC, TOMM40L, CASZ1, WDR74, G6PC3, ILF2, ZNF649, EMC3, BLOC1S1, ELF1, NUF2, RPS6, AKR1A1, ISG15, SCNM1, PRR14, LTV1, ZFP37, DNMT1, SMARCD2, HTR5A,
PHF12, SLC4A2, ARPC5L, ZMIZ1, MYO9B, H2BC21, TSR3, SNX5, MYL11, RPL10A, PPP3R1, NEURL2, SS18, FUS, BCAR3, TLE3, ALDH1A2, CFAP96, EEF1G, HNRNPF, NXF1, MED23, CCBE1, RPS27, PRCC,
IPO7, RFTN1, POLR3G, HEXIM2, HOXB8, MSH6, PRSS23, SSR1, MAFB, RPTOR, PER1, PLD6, CBX5, QTRT1, MCIDAS, ID2, SLC9A1, GSPT1, KMT2A, ACTG1, AP3S1, ATP6V1G1, SRBD1, EXOSC4, TMEM94,
KCNK1, PRKDC, GHITM, HNRNPUL2, SNRPB, NDUFB2, RPL38, RNPS1, STRIP1, NDUFAF3, KLF11, PTPN1, GLI3, PDE4D, PABPC1, SETD5, MYNN, TBC1D17, INTS12, RAD9B, ZNF484, UFD1, HMGN2, TYW2, PSMA1,
UTS2, BLOC1S5-TXNDC5, CABLES1, PTBP1, PRDM1, TMED10, LGR4, UQCRH, POLR2A, LATS1, KAZALD1, DDX46, RPS14, H2AC12, DHDDS, PTCD2, CAPZA2, LTAP1, ITSN1, TTC19, KCTD3, TRAPPC3, CITED2, RPL17, DGAT1,
SRSF3, COMMD6, ZBTB37, ADM, YBX1, RGS5, H2AX, DUSP6, PPM1K, TRIM41, RPL27A, RAB11A, SLC30A10, TMEM250, AP3M2, HDAC2, CDIP1, ALDH4A1, TOR1A, INSM1, KRR1, TSACC, PNRC2, PRKAG1, GALNTL5,
FBXO28, IMPACT, ID3, RPL35, CEP128, PCDH9, MCC, SVOP, LUC7L2, OSBPL8, P4HB, C18orf21, EEF2, PIPOX, CNOT9, NUFIP2, H4C1, ARHGAP15, RPL15, MNT, PCBP2, NFYC, ZNF296, SNX12, GIPC2,
ZNF644, MAT2A, POU2F1, PTPMT1, KLHDC2, MALRD1, IGF2BP3, PDE4B, TM7SF3, RPS17, ARID4A, TRMT1, MSX1, OTX1, PKIA, TLE4, GTF3C3, ABCB8, SRRM3, TRIT1, XPO1, MTHFD2, USP54, NASP, FEM1A,
CISD2, MAN1C1, FBXL19, GBA1, LPIN1, PPP1R10, SF3A3, PIK3R3, HYOU1, KAT6A, PNP, EIF3B, HSP90AA1, EYA3, WWP2, SCYL3, COXFA4, MFSD11, TRAF7, SF3B3, SDHAF3, CCDC174, TOB1, SRSF7, PKNOX1,
CCT6B, RPS4X, SLC39A3, PAM, CADM1, RGS16, B3GNT4, GLRA1, ZNF24, LRSAM1, RPL41, TTC9C, NSMCE2, H2BC26, NRP2, SEC62, GATA4, LSM14A, GFRA3, DDX3X, METTL25, RPS12, SPRY2, SAE1, EHBP1,
OGDHL, CALM1, HOXA9, ZNF300, SACM1L, BMAL1, ADGRB3, NKAIN1, PEX3, HDDC3, FAM53C, STK11IP, CLPB, HAUS8, RPS28, TPH2, DNAJB4, RPL5, DGAT2, LAPTM4B, COG4, CNPY2, AGPAT3, DMD, TASOR,
THAP11, TPM1, LIAS, KNTC1, RPL32, HNRNPD, AGBL5, NOM1, PRDX1, MAP1LC3B, ZNF565, IER2, HSPA1B, PDHB, TPI1, USP9X, SFTA3, CALM3, MRPL24, SLC1A5, ILK, FLCN, HNRNPR, DOC2A, H2AC21,
MAML3, HSPH1, TBC1D9, MRPL53, SCGN, GLUL, SGMS1, EIF4A2, TPRA1, VPS29, RPL11, CNTNAP2, XPO6, UMPS, VPS52, MTUS1, STAP2, ITGA7, AFF1, PDE4A, ZNF775, NUDT2, CDC45, AKT1S1, CSTB,
PUM1, HSPD1, PRPF38A, RPL7, MKX, RPS9, ITPR1, SHB, CENPP, BRD2, COQ5, HNRNPH3, H3C1, ZNF639, MTF2, IL4I1, DOLPP1, SDE2, ZWILCH, TUBB4B, LEMD2, DDIT4, RPS3, NR1D2, CYB5R4,
PPIL4, POLD3, CDH2, HMGN4, NOP14, LIN7C, PPEF1, RPL29, PPP6R3, RCC1, SPAST, SUMF1, GSTCD, CDK17, TRIM36, GCN1, MDC1, KIAA0319, BLOC1S5, VGF, UBAP2L, RBM43, PRMT5, STAT1, C5orf15,
SECTM1, MRPS27, FUBP1, PAMR1, RPLP0, CCT3, SASS6, ORC1, NMNAT1, FLOT1, TNPO1, IER5, DPH1, RPL9, GRM1, CHD2, RCN1, EFCAB14, PEPD, MID1, FGD6, SPHK2, PRAF2, CENPT
